OSBPL11 (Homo sapiens): relations recorded in curated interaction databases

OSBPL11 interacts with AKT1 (BioGRID) [PMID 34941261]; ALOX5 (IntAct/BioGRID) [PMID 28514442, 33961781]; ANAPC2 (BioGRID) [PMID 34079125]; AP1G1 (BioGRID) [PMID 22863883]; APP (BioGRID) [PMID 21244100, 21832049]; ARF6 (BioGRID) [PMID 34079125]; ARHGAP24 (BioGRID) [PMID 36168627]; B3GAT1 (BioGRID) [PMID 34079125]; CAND1 (IntAct/BioGRID) [PMID 21145461]; CANX (IntAct/BioGRID) [PMID 29568061]; CFAP36 (BioGRID) [PMID 33961781]; CFTR (IntAct) [PMID 36012204]; CKAP4 (BioGRID) [PMID 34079125]; DERL1 (BioGRID) [PMID 34079125]; DNAJA1 (IntAct/BioGRID) [PMID 26186194, 28514442, 33961781]; DUSP16 (BioGRID) [PMID 33961781]; ELAVL1 (BioGRID) [PMID 19322201]; ELOVL5 (BioGRID) [PMID 34079125]; EMD (BioGRID) [PMID 34079125]; FGFR1 (IntAct/BioGRID) [PMID 35384245]; FKBP8 (BioGRID) [PMID 32877691]; FUZ (IntAct/BioGRID) [PMID 28514442, 33961781]; GJD3 (BioGRID) [PMID 34079125]; GOLGA1 (BioGRID) [PMID 34079125]; HNF4A (BIND) [PMID 14988562].
OSBPL11 interacts with HSD3B7 (BioGRID) [PMID 34079125]; HSPA2 (BioGRID) [PMID 33961781]; IFITM1 (BioGRID) [PMID 34709727]; IFITM3 (BioGRID) [PMID 34709727]; IFT20 (BioGRID) [PMID 33961781]; IGF1R (IntAct/BioGRID) [PMID 35384245]; KCNE3 (BioGRID) [PMID 33961781]; KLHL10 (BioGRID) [PMID 33961781]; KLHL20 (BioGRID) [PMID 26186194]; KRAS (BioGRID) [PMID 34079125]; LAMP1 (BioGRID) [PMID 34079125]; LAMP2 (BioGRID) [PMID 34079125]; LAMP3 (BioGRID) [PMID 34079125]; LAMTOR1 (BioGRID) [PMID 34079125]; LRRC59 (BioGRID) [PMID 34079125]; LYN (BioGRID) [PMID 23503679]; MARCKS (BioGRID) [PMID 34079125]; MYL4 (BioGRID) [PMID 33961781]; NAA40 (BioGRID) [PMID 33916271]; NTRK1 (BioGRID) [PMID 25921289]; NUP155 (BioGRID) [PMID 34079125]; OSBPL10 (BioGRID) [PMID 35271311]; OSBPL9 (IntAct/BioGRID) [PMID 19615732, 20599956, 22906437, 35271311]; PLVAP (IntAct/BioGRID) [PMID 26186194, 28514442, 33961781]; PRKN (BioGRID) [PMID 35256949, 35509820].
OSBPL11 interacts with PTPN1 (BioGRID) [PMID 32877691]; RAB11A (IntAct/BioGRID) [PMID 29568061, 34079125, 37232246]; RAB25 (BioGRID) [PMID 37232246]; RAB2A (BioGRID) [PMID 34079125]; RAB35 (BioGRID) [PMID 34079125]; RAB3B (BioGRID) [PMID 34079125]; RAB4A (BioGRID) [PMID 34079125]; RAB5A (IntAct/BioGRID) [PMID 31980649, 34079125]; RAB5C (BioGRID) [PMID 34079125]; RAB7A (BioGRID) [PMID 34432599]; RAB9A (BioGRID) [PMID 34079125]; RAC1 (BioGRID) [PMID 31871319]; RAC2 (BioGRID) [PMID 31871319]; REEP5 (BioGRID) [PMID 34079125]; RHOA (BioGRID) [PMID 31871319]; RHOB (BioGRID) [PMID 34079125]; RHOD (BioGRID) [PMID 31871319]; RHOG (BioGRID) [PMID 31871319]; RHOH (BioGRID) [PMID 31871319]; RHOQ (BioGRID) [PMID 31871319]; RPN2 (BioGRID) [PMID 36168628]; SEC61B (BioGRID) [PMID 34079125]; SEC62 (BioGRID) [PMID 34079125]; SKP2 (BioGRID) [PMID 33961781]; SMAD4 (BioGRID) [PMID 31932471].
OSBPL11 interacts with SNAP25 (BioGRID) [PMID 32734583]; SOX2 (IntAct/BioGRID) [PMID 23667531]; ST7 (BioGRID) [PMID 29395067]; STIM1 (BioGRID) [PMID 34079125]; STX4 (BioGRID) [PMID 34079125]; STX6 (BioGRID) [PMID 34079125]; STX7 (BioGRID) [PMID 34079125]; TERF2 (BioGRID) [PMID 20811636]; TGOLN2 (IntAct/BioGRID) [PMID 29568061]; TMEM17 (IntAct/BioGRID) [PMID 26638075]; TMEM216 (IntAct/BioGRID) [PMID 26638075]; TMT1A (BioGRID) [PMID 34079125]; TP53 (BioGRID) [PMID 32807901]; TPCN2 (BioGRID) [PMID 33961781]; TRIM67 (BioGRID) [PMID 36215168]; TRIP10 (BioGRID) [PMID 22863883]; VAPA (IntAct/BioGRID) [PMID 26496610, 28514442, 33961781, 35271311]; VAPB (IntAct/BioGRID) [PMID 24885147, 26186194, 28514442, 33961781, 35271311]; WDR44 (BioGRID) [PMID 22863883]; ZRANB1 (BioGRID) [PMID 35944360]; ZYX (BioGRID) [PMID 34079125].
OSBPL11 is in a complex with OSBPL9 (IntAct) [PMID 14681455, 20599956, 36071159].